decreased protein localization to nucleus
Schizosaccharomyces pombe, PomBase single-locus phenotype annotations

A cell phenotype in which the localization of a protein to the nucleus is decreased.

Identifier: FYPO:0004455
Synonyms: decreased protein localisation to nucleus; reduced protein localization to nucleus
Parent terms: is a abnormal protein localization to nucleus
Child terms with annotated genes: decreased protein localization to nucleus during vegetative growth (57); decreased protein localization to nucleus during cellular response to salt stress (2); decreased protein localization to nucleus during nitrogen starvation (7); decreased protein localization to nucleus during prophase I (2); decreased protein localization to nucleus during stationary phase (1)

Genes whose perturbation gives this phenotype (3):
- pfh1 (DNA repair and recombination protein): pfh1-m21 (amino_acid_mutation, Ectopic, microscopy) PMID:18725402
- ssp2 (AMP-activated serine/threonine-protein kinase catalytic subunit Ssp2): ssp2delta (deletion, microscopy) PMID:32053662
- tor2 (TORC1 serine/threonine protein kinase Tor2): tor2-L2048S (amino_acid_mutation, Not assayed or wild type, microscopy) PMID:38051102

Further genes annotated to more specific terms (64):
pcf1, cmk1, acr1, gtr2, rqh1, sla1, ssl3, cpc2, npr3, klp9, rad21, bqt4, lam2, hsk1, fml1, npr2, fep1, mus81, cds1, hsp104, alm1, cdc17, cdc2, lem2, pat1,
rgf1, dsh1, mug174, slm9, mei3, cut8, SPOM_SPAC18G6.13, top2, moe1, swi3, ump1, gtr1, alp7, pcr1, rad1, cut15, cyr1, epe1, imp1, dsk1, mid1, cbf12, yip11, ago1, pim1,
cdt2, sty1, mrc1, cut11, ptc4, saf5, ppe1, sin1, dcr1, pmt3, man1, crm1, int6, ccq1
